Organism: Homo sapiens
Source: Harmonizome dataset DGIdb Drug Targets 2026
Set type: drug
Association: protein-drug associations by data aggregation and curation
Measurement: association by data aggregation

Genes (80):
DCP1B, CDC5L, UBASH3B, BTRC, ALG10, CIP2A, TENT4A, SH2D5, FHL2, MSH5, DDX53, ATAT1, CDSN, XYLT2, PPP1R18, NT5C, CAMK4, DOCK8, MUCL3, OR4D6, C6orf15, RRM1, PPP1R13L, WWOX, NT5C1A,
SLC29A2, GPX5, PRRC2A, MS4A2, ETS2, PPCDC, POLR1G, SERPINA5, PSORS1C1, FANCC, SMAD4, ALOX5AP, NR4A2, ERCC1, ACSS2, CDA, KLC3, PRB2, TNC, RRM2, FKBP5, XRCC1, WEE1, SLC29A1, BRCA2,
CBL, IGF2, HLA-C, MTHFR, CHEK1, RRM2B, SERPINC1, CYP2C8, CDKN2A, RB1, NRG1, TGM2, BRCA1, RAF1, KRAS, HLA-DRB1, SLCO1B1, HRAS, ESR2, FGFR2, TNF, FGFR3, NRAS, HIF1A, TP53,
PTEN, PIK3CA, ERBB2, BRAF, BAZ2B

Gene list: GEMCITABINE
A 2'-deoxycytidine having geminal fluoro substituents in the 2'-position. An inhibitor of ribonucleotide reductase, gemcitabine is used in the treatment of various carcinomas, particularly non-small cell lung cancer, pancreatic cancer, bladder cancer and breast cancer. (Chemical Entities of Biological Interest Ontology, CHEBI_175901)
Link: https://dgidb.org/results?searchType=drug&searchTerms=GEMCITABINE
